Organism: Homo sapiens
Source: SMPDB, Enrichment Map gene sets

Genes (2):
- CBS (cystathionine beta-synthase)
- CTH (cystathionine gamma-lyase)

Pathway: Homocysteine Degradation
Identifier: SMP0000455
